Gene list: PMC7393270 F7
Species: Homo sapiens
Database: Enrichr library PFOCR Pathways 2023
Study: PMC7393270
Set type: genes read from a pathway figure of a published paper
Resource: https://pfocr.wikipathways.org/

Genes (9):
- MTTP (microsomal triglyceride transfer protein)
- FABP2 (fatty acid binding protein 2)
- PPARG (peroxisome proliferator activated receptor gamma)
- CXCL2 (C-X-C motif chemokine ligand 2)
- CXCL3 (C-X-C motif chemokine ligand 3)
- FABP1 (fatty acid binding protein 1)
- VDR (vitamin D receptor)
- SLC2A2 (solute carrier family 2 member 2)
- SCD (stearoyl-CoA desaturase)
